Eumenes rubrofemoratus: curated Gene Ontology annotations
Source: UniProt-GOA
Evidence codes: EXP inferred from experiment

extracellular region (cellular component, GO:0005576)
- P0CJ38 (Eumenine mastoparan-ER): located in, EXP PMID:21549739
- P0CJ36 (Eumenitin-R): located in, EXP PMID:21549739
